GO term: positive regulation of crystal cell differentiation
Species: Drosophila melanogaster
Database: Gene Ontology annotations
Description: Any process that activates or increases the frequency, rate or extent of crystal cell differentiation.
Identifier: GO:0042691
Synonyms: up regulation of crystal cell differentiation; up-regulation of crystal cell differentiation; upregulation of crystal cell differentiation
Parent terms: is a regulation of crystal cell differentiation; is a positive regulation of hemocyte differentiation
Regulates: positively regulates crystal cell differentiation
Aspect: biological process
Evidence codes: IGI genetic interaction; IMP mutant phenotype

Genes annotated directly (6):
- DnaJ-1 (DnaJ-like-1): involved in, IGI with N PMID:28742844
- lz (lozenge): involved in, IGI with Su(H) PMID:28742844; IMP PMID:28742844
- Mlf (Myelodysplasia/myeloid leukemia factor): involved in, IGI with N PMID:28742844; IGI with DnaJ-1 PMID:28742844; IMP PMID:28742844
- N (Notch): involved in, IMP PMID:24318532
- Pi3K92E (Phosphatidylinositol 3-kinase 92E): involved in, IMP PMID:22510984
- wg (wingless): involved in, IMP PMID:19460351
